malate dehydrogenase (decarboxylating) (NAD+) activity
Macaca mulatta, Gene Ontology annotations

Catalysis of the reaction: (S)-malate + NAD+ = pyruvate + CO2 + NADH.

Identifier: GO:0004471
Synonyms: malate dehydrogenase (oxaloacetate-decarboxylating) activity
Parent terms: is a malic enzyme activity; is a oxidoreductase activity, acting on the CH-OH group of donors, NAD or NADP as acceptor
Aspect: molecular function
Evidence codes: IBA biological aspect of ancestor; IEA electronic annotation

Genes annotated directly (1):
- ME2 (malic enzyme 2): enables, IBA; IEA
